mitochondrial unfolded protein response
Dictyostelium discoideum, Gene Ontology annotations

The series of molecular signals generated as a consequence of the presence of unfolded proteins in the mitochondrial matrix; results in transcriptional upregulation of nuclear genes encoding mitochondrial stress proteins.

Identifier: GO:0034514
Synonyms: mtUPR
Parent terms: is a cellular response to unfolded protein
Aspect: biological process
Evidence codes: IBA biological aspect of ancestor

Genes annotated directly (1):
- DDB_G0289557 (hypothetical protein): involved in, IBA
